Relations of Homo sapiens H4C14 in curated interaction databases, through Pathway Commons (part 3 of 3)

H4C14 interacts with RIN3 (IntAct/BioGRID) [PMID 32552912]; RING1 (BioGRID) [PMID 30804502]; RIOK1 (BIND/BioGRID) [PMID 15688035, 21081503]; RMI1 (BioGRID) [PMID 30804502]; RMI2 (BioGRID) [PMID 30804502]; RNF113A (BioGRID) [PMID 35819319]; RNF123 (BioGRID) [PMID 29676528]; RNF168 (BioGRID) [PMID 30804502]; RNF169 (BioGRID) [PMID 30804502]; RNF2 (BioGRID) [PMID 21596310, 24457600, 30804502]; RNF20 (BioGRID) [PMID 21443952, 30804502]; RNF208 (BioGRID) [PMID 31862882]; RNF4 (BioGRID) [PMID 29180619, 32521226]; RNF40 (BioGRID) [PMID 30804502]; RNF8 (BioGRID) [PMID 35831895]; RNGTT (BIND) [PMID 15688035]; RNLS (IntAct) [PMID 30456273]; RNPS1 (BioGRID) [PMID 30804502]; RO60 (BioGRID) [PMID 22863883]; RPA1 (BioGRID) [PMID 27248496, 30804502]; RPA2 (BioGRID) [PMID 27248496, 30804502]; RPA3 (BioGRID) [PMID 27248496, 30804502]; RPL10 (BioGRID) [PMID 30804502]; RPL10A (BioGRID) [PMID 30804502]; RPL11 (BioGRID) [PMID 30804502].
H4C14 interacts with RPL12 (BioGRID) [PMID 30804502]; RPL13 (BioGRID) [PMID 30804502]; RPL13A (BioGRID) [PMID 30804502]; RPL14 (BioGRID) [PMID 30804502]; RPL15 (BioGRID) [PMID 30804502]; RPL17 (BioGRID) [PMID 30804502]; RPL18 (BioGRID) [PMID 30804502]; RPL18A (BioGRID) [PMID 30804502]; RPL19 (BioGRID) [PMID 30804502]; RPL21 (BioGRID) [PMID 30804502]; RPL22 (BioGRID) [PMID 30804502]; RPL23 (BioGRID) [PMID 30804502]; RPL23A (BIND/BioGRID) [PMID 15688037, 30804502]; RPL24 (BioGRID) [PMID 22863883, 30804502]; RPL26 (BioGRID) [PMID 30804502]; RPL27 (BioGRID) [PMID 30804502]; RPL27A (BioGRID) [PMID 30804502]; RPL28 (BioGRID) [PMID 30804502]; RPL29 (BioGRID) [PMID 30804502]; RPL3 (BioGRID) [PMID 30804502]; RPL31 (BioGRID) [PMID 30804502]; RPL32 (BioGRID) [PMID 30804502]; RPL34 (BioGRID) [PMID 30804502]; RPL35 (BioGRID) [PMID 30804502]; RPL35A (BioGRID) [PMID 30804502].
H4C14 interacts with RPL36 (BioGRID) [PMID 30804502]; RPL36A (BioGRID) [PMID 30804502]; RPL38 (BioGRID) [PMID 30804502]; RPL39 (BIND) [PMID 15688035]; RPL4 (BioGRID) [PMID 30804502]; RPL5 (BioGRID) [PMID 30804502]; RPL6 (BioGRID) [PMID 30598506, 30804502]; RPL7 (BioGRID) [PMID 30804502]; RPL7A (BioGRID) [PMID 30804502]; RPL7L1 (BioGRID) [PMID 30804502]; RPL8 (BioGRID) [PMID 30804502]; RPLP1 (BioGRID) [PMID 30804502]; RPLP2 (BioGRID) [PMID 30804502]; RPN1 (BioGRID) [PMID 30804502]; RPN2 (BioGRID) [PMID 30804502, 34079125]; RPP38 (BioGRID) [PMID 30804502]; RPRD1B (BioGRID) [PMID 27248496, 30804502]; RPRD2 (BioGRID) [PMID 30804502]; RPS10 (BioGRID) [PMID 30804502]; RPS11 (BioGRID) [PMID 30804502]; RPS12 (BioGRID) [PMID 30804502]; RPS13 (BioGRID) [PMID 30804502]; RPS14 (BioGRID) [PMID 30804502]; RPS15 (BioGRID) [PMID 33961781]; RPS16 (DIP) [PMID 26751069].
H4C14 interacts with RPS17 (BioGRID) [PMID 30804502]; RPS18 (BioGRID) [PMID 30804502]; RPS19 (BioGRID) [PMID 30804502]; RPS2 (BioGRID) [PMID 30804502]; RPS20 (BioGRID) [PMID 30804502]; RPS23 (BioGRID) [PMID 30804502]; RPS25 (BioGRID) [PMID 30804502]; RPS27A (IntAct/BioGRID) [PMID 24502978, 30021884, 30804502]; RPS28 (BioGRID) [PMID 30804502]; RPS3A (IntAct/BioGRID) [PMID 30021884, 30804502]; RPS4X (BioGRID) [PMID 30804502]; RPS5 (BioGRID) [PMID 30804502]; RPS6 (BioGRID) [PMID 30804502]; RPS6KA3 (IntAct/BioGRID) [PMID 31980649]; RPS6KA5 (BioGRID) [PMID 15010469]; RPS7 (BioGRID) [PMID 30804502]; RPS8 (BioGRID) [PMID 30804502]; RRBP1 (BioGRID) [PMID 27248496, 30804502]; RREB1 (BioGRID) [PMID 30804502]; RRM2B (BIND) [PMID 15765097]; RRP1 (BioGRID) [PMID 27248496, 30804502]; RRP12 (BioGRID) [PMID 27248496, 30804502]; RRP15 (BioGRID) [PMID 30804502]; RRP1B (IntAct/BioGRID) [PMID 19710015, 30804502]; RRP7A (BioGRID) [PMID 30804502].
H4C14 interacts with RRP8 (BioGRID) [PMID 30804502]; RRP9 (BioGRID) [PMID 30804502]; RSF1 (BioGRID) [PMID 28855339, 35831314]; RSL1D1 (BioGRID) [PMID 30804502]; RSL24D1 (BioGRID) [PMID 30804502]; RSRC1 (BioGRID) [PMID 30804502]; RTCB (BioGRID) [PMID 27248496, 30804502]; RTN1 (BioGRID) [PMID 33961781]; RTRAF (BioGRID) [PMID 27248496]; RUFY1 (BioGRID) [PMID 36282215]; RUNX1 (BioGRID) [PMID 30804502]; RUVBL1 (IntAct/BioGRID) [PMID 24463511, 29643506, 30804502]; RUVBL2 (IntAct/BioGRID) [PMID 24463511, 29643506, 30804502, 35271311]; RYBP (BioGRID) [PMID 30804502]; SAFB (BioGRID) [PMID 30804502]; SAFB2 (BioGRID) [PMID 30804502]; SAMD1 (BioGRID) [PMID 30804502]; SAMD4A (BioGRID) [PMID 30804502]; SAP130 (BioGRID) [PMID 30804502]; SAP18 (BioGRID) [PMID 30804502]; SAP30 (BioGRID) [PMID 30804502]; SAP30BP (BioGRID) [PMID 30804502]; SAP30L (BioGRID) [PMID 30804502]; SAR1A (BioGRID) [PMID 35844135]; SART1 (BioGRID) [PMID 30804502].
H4C14 interacts with SCAF1 (BioGRID) [PMID 30804502]; SCAF11 (BioGRID) [PMID 30804502]; SCAF4 (BioGRID) [PMID 30804502]; SCARA5 (BIND) [PMID 15765097]; SCD (BioGRID) [PMID 30804502]; SCHIP1 (BIND) [PMID 15688037]; SCML2 (BioGRID) [PMID 27248496, 30804502]; SDCBP (BioGRID) [PMID 30804502]; SEC22B (BioGRID) [PMID 30804502]; SEC23A (BioGRID) [PMID 22863883]; SEC24C (BioGRID) [PMID 27248496]; SEC61B (BioGRID) [PMID 30804502]; SEC63 (BIND) [PMID 15688035]; SEH1L (BioGRID) [PMID 30804502]; SENP2 (BioGRID) [PMID 29969578]; SENP3 (BioGRID) [PMID 30804502]; SEPTIN7 (BioGRID) [PMID 27248496]; SET (BioGRID) [PMID 11163245]; SETD1A (BioGRID) [PMID 27248496]; SETD2 (BioGRID) [PMID 30804502]; SETD7 (BioGRID) [PMID 11779497, 15525938]; SETDB1 (IntAct/BioGRID) [PMID 11959841, 32814053]; SETX (BioGRID) [PMID 30804502]; SF1 (BioGRID) [PMID 22863883, 30804502]; SF3A1 (BioGRID) [PMID 30804502].
H4C14 interacts with SF3A2 (BioGRID) [PMID 30804502]; SF3A3 (BioGRID) [PMID 30804502]; SF3B1 (BioGRID) [PMID 30804502]; SF3B2 (BioGRID) [PMID 30804502]; SF3B3 (IntAct/BioGRID) [PMID 24502978, 30804502]; SF3B4 (BioGRID) [PMID 30804502]; SF3B5 (BioGRID) [PMID 30804502]; SFMBT1 (IntAct/BioGRID) [PMID 17599839, 30804502]; SFPQ (BioGRID) [PMID 30804502]; SFSWAP (BioGRID) [PMID 30804502]; SGF29 (BioGRID) [PMID 30804502]; SGK1 (BIND) [PMID 15688035]; SHANK1 (IntAct/BioGRID) [PMID 30021884]; SHMT1 (BioGRID) [PMID 22863883]; SHPRH (IntAct/BioGRID) [PMID 28514442, 31434570, 33961781]; SHQ1 (BIND) [PMID 15688037]; SIAH1 (IntAct/BioGRID) [PMID 25416956]; SIN3A (BioGRID) [PMID 27248496, 30804502]; SIN3B (BioGRID) [PMID 30804502]; SINHCAF (BioGRID) [PMID 22865885, 30804502]; SIRT1 (BIND) [PMID 15469825]; SIRT2 (IntAct) [PMID 21081649]; SIRT3 (BioGRID) [PMID 31108370]; SIRT6 (BioGRID) [PMID 33961781, 34244565]; SIRT7 (BioGRID) [PMID 16618798, 30804502].
H4C14 interacts with SIX2 (BioGRID) [PMID 30804502]; SIX4 (BioGRID) [PMID 30804502]; SKI (BioGRID) [PMID 30804502]; SKIL (BioGRID) [PMID 30804502]; SKOR1 (IntAct) [PMID 24502978]; SKP1 (BioGRID) [PMID 27248496, 30804502]; SLC16A11 (IntAct) [PMID 28666119]; SLC25A3 (BioGRID) [PMID 30804502]; SLC25A4 (BioGRID) [PMID 30804502]; SLC25A5 (IntAct/BioGRID) [PMID 24502978, 30804502]; SLC25A6 (BioGRID) [PMID 30804502]; SLC27A2 (BioGRID) [PMID 30804502]; SLC27A4 (BioGRID) [PMID 30804502]; SLC37A1 (BIND) [PMID 15345777]; SLC7A5 (BioGRID) [PMID 30804502]; SLF1 (BioGRID) [PMID 30804502]; SLF2 (BioGRID) [PMID 30804502]; SLFN11 (BioGRID) [PMID 33536335]; SLFN5 (BioGRID) [PMID 30804502]; SLTM (BioGRID) [PMID 30804502]; SLX9 (BioGRID) [PMID 30804502]; SMAD4 (BioGRID) [PMID 30804502]; SMARCA4 (BioGRID) [PMID 17274598, 30804502]; SMARCA5 (IntAct/BioGRID) [PMID 11691835, 16917504, 27248496, 30804502]; SMARCB1 (IntAct/BioGRID) [PMID 27248496, 30804502, 31759698].
H4C14 interacts with SMARCC1 (BioGRID) [PMID 30804502]; SMARCD1 (BioGRID) [PMID 27248496]; SMARCE1 (BioGRID) [PMID 30804502]; SMC1A (BioGRID) [PMID 30804502]; SMC2 (BioGRID) [PMID 30804502]; SMC4 (BioGRID) [PMID 27248496]; SMCHD1 (BioGRID) [PMID 27248496, 30804502]; SMN1 (BioGRID) [PMID 19928837, 30804502]; SMN2 (BioGRID) [PMID 19928837, 30804502]; SMNDC1 (BioGRID) [PMID 30804502]; SMU1 (BioGRID) [PMID 30804502]; SMYD3 (IntAct/BioGRID) [PMID 24981860]; SNIP1 (BioGRID) [PMID 30804502]; SNRNP200 (BioGRID) [PMID 30804502]; SNRNP27 (BioGRID) [PMID 30804502]; SNRNP40 (BioGRID) [PMID 30804502, 37689310]; SNRNP70 (BioGRID) [PMID 30804502]; SNRPA (BioGRID) [PMID 30804502]; SNRPA1 (BioGRID) [PMID 30804502]; SNRPB2 (BioGRID) [PMID 30804502]; SNRPC (BioGRID) [PMID 30804502]; SNRPD1 (BioGRID) [PMID 30804502]; SNRPD2 (BioGRID) [PMID 30804502]; SNRPD3 (BioGRID) [PMID 27248496, 30804502]; SNRPE (BioGRID) [PMID 30804502].
H4C14 interacts with SNRPF (BIND/BioGRID) [PMID 15616580, 30804502]; SNRPG (BioGRID) [PMID 30804502]; SNRPN (BioGRID) [PMID 27248496, 30804502]; SNU13 (BioGRID) [PMID 30804502]; SNW1 (BioGRID) [PMID 30804502]; SNX3 (BIND) [PMID 15688035]; SOAT1 (BioGRID) [PMID 30804502]; SOAT2 (BIND) [PMID 15616580]; SOD1 (BIND) [PMID 15345777]; SON (BioGRID) [PMID 30804502]; SP1 (BIND/BioGRID) [PMID 15616580, 30804502]; SP110 (BioGRID) [PMID 30804502]; SP2 (BioGRID) [PMID 30804502]; SPCS2 (BioGRID) [PMID 30804502]; SPDL1 (BioGRID) [PMID 30258100]; SPEN (BioGRID) [PMID 30804502]; SPHK1 (IntAct) [PMID 24759103]; SPOP (BioGRID) [PMID 32905556]; SPRTN (BioGRID) [PMID 33567341]; SPTA1 (BioGRID) [PMID 30804502]; SPTAN1 (BioGRID) [PMID 27248496]; SPTBN1 (BioGRID) [PMID 27248496]; SPTY2D1 (BioGRID) [PMID 30804502, 33961781]; SQOR (BioGRID) [PMID 30804502]; SRBD1 (BioGRID) [PMID 30804502].
H4C14 interacts with SRC (BioGRID) [PMID 33961781]; SRCAP (IntAct/BioGRID) [PMID 24463511, 27248496, 30804502]; SREBF1 (BioGRID) [PMID 30804502]; SRFBP1 (BioGRID) [PMID 30804502]; SRP14 (BioGRID) [PMID 30804502]; SRP72 (BioGRID) [PMID 27248496]; SRP9 (BioGRID) [PMID 30804502]; SRPRA (BioGRID) [PMID 30804502]; SRPRB (BioGRID) [PMID 30804502]; SRRM1 (BioGRID) [PMID 30804502]; SRRM2 (BioGRID) [PMID 30804502]; SRRT (BioGRID) [PMID 30804502]; SRSF1 (BioGRID) [PMID 30804502]; SRSF10 (BioGRID) [PMID 30804502]; SRSF11 (BioGRID) [PMID 30804502]; SRSF2 (BioGRID) [PMID 30804502]; SRSF3 (BioGRID) [PMID 30804502]; SRSF4 (BioGRID) [PMID 30804502]; SRSF5 (BioGRID) [PMID 30804502]; SRSF6 (BioGRID) [PMID 30804502]; SRSF7 (BioGRID) [PMID 30804502]; SRSF8 (BioGRID) [PMID 30804502]; SRSF9 (BioGRID) [PMID 30804502]; SS18L2 (BioGRID) [PMID 30804502]; SSB (BioGRID) [PMID 27248496, 35831314].
H4C14 interacts with SSBP1 (IntAct/BioGRID) [PMID 22453275, 27248496]; SSR1 (BioGRID) [PMID 34079125]; SSR3 (BIND/BioGRID) [PMID 15688037, 30804502]; SSRP1 (IntAct/BioGRID) [PMID 21969370, 24463511, 28514442, 30804502, 33961781, 35271311 and 1 more]; STAG2 (BioGRID) [PMID 27248496, 30804502]; STAR (BIND) [PMID 15765097]; STAU1 (BioGRID) [PMID 30948266]; STEEP1 (BioGRID) [PMID 30804502]; STOM (BioGRID) [PMID 30804502]; STT3B (BioGRID) [PMID 30804502]; SUB1 (BioGRID) [PMID 30804502]; SUCO (IntAct/BioGRID) [PMID 30021884]; SUDS3 (BioGRID) [PMID 30804502]; SUMO1 (BioGRID) [PMID 30804502]; SUMO3 (BioGRID) [PMID 30804502]; SUN2 (BioGRID) [PMID 30804502]; SUPT16H (IntAct/BioGRID) [PMID 24463511, 27248496, 28514442, 30804502, 33961781, 35320725 and 1 more]; SUPT20H (BioGRID) [PMID 30804502]; SUPT3H (BioGRID) [PMID 30804502]; SUPT5H (BioGRID) [PMID 30804502]; SUPT6H (BioGRID) [PMID 30804502]; SUPT7L (BioGRID) [PMID 30804502]; SURF6 (BioGRID) [PMID 30804502]; SUZ12 (BioGRID) [PMID 24457600, 27248496, 30804502]; SVIL (IntAct/BioGRID) [PMID 30021884].
H4C14 interacts with SYDE2 (IntAct/BioGRID) [PMID 30021884]; SYF2 (BioGRID) [PMID 30804502]; SYMPK (BioGRID) [PMID 30804502]; SYNCRIP (BioGRID) [PMID 27248496, 30804502]; SYNE3 (BioGRID) [PMID 34079125]; SYNJ1 (BIND) [PMID 15345777]; TADA2A (BioGRID) [PMID 30804502]; TADA2B (BioGRID) [PMID 30804502]; TADA3 (BIND/BioGRID) [PMID 15688037, 30804502]; TAF1 (BioGRID) [PMID 14731392, 20393127, 27248496, 34056863]; TAF10 (BioGRID) [PMID 30804502]; TAF12 (DIP/BioGRID) [PMID 8598932, 30804502]; TAF15 (BioGRID) [PMID 8598932, 30804502]; TAF1A (BioGRID) [PMID 11163245, 15136563]; TAF1B (BioGRID) [PMID 15136563, 17179179]; TAF1C (BioGRID) [PMID 30804502]; TAF1L (BioGRID) [PMID 30804502]; TAF3 (BioGRID) [PMID 17884155]; TAF4 (BioGRID) [PMID 30804502]; TAF5 (BioGRID) [PMID 27248496, 30804502]; TAF5L (BioGRID) [PMID 30804502]; TAF6 (BioGRID) [PMID 27248496, 30804502]; TAF6L (BioGRID) [PMID 30804502]; TAF7 (BioGRID) [PMID 30804502]; TAF9 (DIP/BioGRID) [PMID 8598932, 30804502].
H4C14 interacts with TAF9B (BioGRID) [PMID 30804502]; TAPBP (BioGRID) [PMID 30804502]; TARDBP (BioGRID) [PMID 30804502]; TASOR (BioGRID) [PMID 30804502]; TBC1D1 (BIND) [PMID 15616580]; TBC1D10B (BioGRID) [PMID 27248496]; TBCD (IntAct/BioGRID) [PMID 30021884]; TBK1 (BioGRID) [PMID 37506885]; TBL1X (BIND/BioGRID) [PMID 12628926, 15601853, 30804502]; TBL1XR1 (BIND/BioGRID) [PMID 12628926, 30804502]; TBL2 (BioGRID) [PMID 30804502]; TBL3 (BioGRID) [PMID 30804502]; TBRG1 (BioGRID) [PMID 30804502]; TBX3 (BIND/BioGRID) [PMID 15616580, 30804502]; TBX5 (BioGRID) [PMID 35182466]; TCERG1 (BioGRID) [PMID 30804502]; TCF19 (BioGRID) [PMID 29042441]; TCF20 (BioGRID) [PMID 27248496, 30804502]; TCF3 (BioGRID) [PMID 30804502]; TCF7L2 (BioGRID) [PMID 30804502]; TCOF1 (BioGRID) [PMID 30804502]; TEAD1 (BioGRID) [PMID 30804502]; TEAD3 (BioGRID) [PMID 30804502]; TECR (BioGRID) [PMID 30804502]; TERF1 (BioGRID) [PMID 30804502].
H4C14 interacts with TERF2 (BioGRID) [PMID 30804502]; TERF2IP (IntAct/BioGRID) [PMID 21044950, 30804502]; TET3 (BioGRID) [PMID 30804502]; TEX101 (IntAct/BioGRID) [PMID 30097533]; TFAM (IntAct/BioGRID) [PMID 22453275, 30804502]; TFAP2A (BioGRID) [PMID 30804502]; TFAP2C (BioGRID) [PMID 30804502]; TFAP2D (BioGRID) [PMID 30804502]; TFAP4 (BioGRID) [PMID 30804502]; TFCP2 (BioGRID) [PMID 30804502, 31501420]; TFE3 (BioGRID) [PMID 30804502]; TFEB (BIND/BioGRID) [PMID 15688035, 30804502]; TFF1 (BIND) [PMID 15019994, 15345777]; TFIP11 (BioGRID) [PMID 30804502]; TFPT (BioGRID) [PMID 30804502]; TGFBR2 (BIND/IntAct) [PMID 15688037, 19088080]; TGOLN2 (BioGRID) [PMID 35696571]; THAP1 (BioGRID) [PMID 30804502]; THAP4 (BioGRID) [PMID 30804502]; THAP7 (BioGRID) [PMID 15561719]; THBS3 (BIND) [PMID 15765097]; THEM6 (BioGRID) [PMID 30804502]; THOC1 (BioGRID) [PMID 30804502]; THOC2 (BioGRID) [PMID 30804502]; THOC3 (BioGRID) [PMID 30804502].
H4C14 interacts with THOC5 (BioGRID) [PMID 30804502]; THOC6 (BioGRID) [PMID 30804502]; THOC7 (BioGRID) [PMID 30804502]; THRAP3 (BioGRID) [PMID 30804502]; TICRR (BioGRID) [PMID 30804502]; TIGD2 (BioGRID) [PMID 30804502]; TIGD5 (BioGRID) [PMID 30804502]; TIMM13 (BioGRID) [PMID 27248496, 30804502]; TIMM50 (BioGRID) [PMID 30804502]; TIMM8A (BioGRID) [PMID 30804502]; TIMM8B (BioGRID) [PMID 30804502]; TIMM9 (BioGRID) [PMID 30804502]; TINF2 (BioGRID) [PMID 30804502]; TJP1 (BioGRID) [PMID 27248496]; TKT (BioGRID) [PMID 27248496]; TLE1 (IntAct) [PMID 24596249]; TLE3 (BioGRID) [PMID 28689657]; TLX3 (BioGRID) [PMID 30804502]; TM4SF4 (BIND) [PMID 15688037]; TMA16 (BioGRID) [PMID 30804502]; TMEM109 (BioGRID) [PMID 30804502]; TMEM201 (BioGRID) [PMID 30804502]; TMEM209 (BioGRID) [PMID 30804502]; TMEM214 (BioGRID) [PMID 30804502]; TMEM237 (BioGRID) [PMID 30804502].
H4C14 interacts with TMEM33 (BioGRID) [PMID 30804502]; TMEM41B (BioGRID) [PMID 30804502]; TMEM50B (BIND) [PMID 15345777]; TMF1 (IntAct) [PMID 24502978]; TMOD1 (BioGRID) [PMID 33961781]; TMPO (BioGRID) [PMID 28902428, 30804502]; TMTC3 (BioGRID) [PMID 30804502]; TNF (BIND) [PMID 15688035]; TNFAIP3 (BIND) [PMID 15688035]; TNFRSF10B (BIND) [PMID 15765097]; TNFRSF1A (IntAct) [PMID 14743216]; TNPO2 (BioGRID) [PMID 27248496]; TOMM70 (IntAct) [PMID 36217030]; TONSL (IntAct/BioGRID) [PMID 27248496, 28514442, 30804502, 33961781]; TOP1 (BioGRID) [PMID 30804502]; TOP2A (BioGRID) [PMID 27248496, 30804502, 35271311]; TOP2B (BioGRID) [PMID 30804502]; TOP3A (BioGRID) [PMID 30804502]; TOPBP1 (BIND/BioGRID) [PMID 15688037, 24239288, 30804502]; TOR1AIP1 (BioGRID) [PMID 30804502]; TOX4 (BioGRID) [PMID 30804502]; TP53 (BioGRID) [PMID 32807901]; TP53BP1 (IntAct/DIP/BioGRID) [PMID 16415788, 17190600, 22373579, 23377543, 23760478, 25579814 and 4 more]; TP53INP1 (BIND) [PMID 15765097]; TPT1 (IntAct) [PMID 27607350].
H4C14 interacts with TPX2 (BioGRID) [PMID 30804502]; TRA2A (BioGRID) [PMID 30804502]; TRA2B (BioGRID) [PMID 30804502]; TRAM1 (BioGRID) [PMID 30804502]; TRERF1 (BIND) [PMID 15688035]; TREX1 (BIND/BioGRID) [PMID 15688037, 30804502]; TRIM23 (BioGRID) [PMID 35844135]; TRIM24 (IntAct/DIP/BioGRID) [PMID 21164480, 21531907, 31753913]; TRIM25 (IntAct) [PMID 22810585]; TRIM27 (BioGRID) [PMID 30804502]; TRIM28 (DIP/BioGRID) [PMID 21531907, 30804502, 32402252]; TRIM29 (BioGRID) [PMID 26095369, 26381412]; TRIM31 (BioGRID) [PMID 34650049]; TRIM33 (DIP) [PMID 21531907]; TRIM37 (BioGRID) [PMID 33194618]; TRIM55 (BIND) [PMID 15765097]; TRIM67 (BioGRID) [PMID 36215168]; TRIP12 (BioGRID) [PMID 27248496, 30804502]; TRIP4 (BioGRID) [PMID 27684187]; TRMT112 (BioGRID) [PMID 30804502]; TRRAP (IntAct/BioGRID) [PMID 24463511, 27248496, 30804502]; TSPYL1 (BioGRID) [PMID 27248496]; TSPYL5 (IntAct/BioGRID) [PMID 24981860, 35772497]; TTC1 (BioGRID) [PMID 22863883]; TTF1 (BioGRID) [PMID 30804502].
H4C14 interacts with TTF2 (BioGRID) [PMID 30804502]; TTN (BioGRID) [PMID 30804502]; TUBA1A (BioGRID) [PMID 30804502]; TUBA1C (BioGRID) [PMID 27248496, 35831314]; TUBA3C (IntAct/BioGRID) [PMID 28514442]; TUBA3D (IntAct) [PMID 28514442]; TUBB (BioGRID) [PMID 27248496]; TUBB2A (BioGRID) [PMID 30804502]; TUBB4B (BioGRID) [PMID 27248496, 30804502, 35831314]; TUBB8 (BioGRID) [PMID 30804502]; TUBG1 (BioGRID) [PMID 23443559, 27248496]; TWIST1 (IntAct) [PMID 21983900, 24525235]; U2AF1 (BioGRID) [PMID 27248496, 30804502]; U2AF2 (BioGRID) [PMID 27248496, 30804502]; U2SURP (BioGRID) [PMID 27248496, 30804502]; UBA1 (BioGRID) [PMID 27248496]; UBA52 (IntAct/BioGRID) [PMID 30021884]; UBB (BioGRID) [PMID 30021884]; UBC (BioGRID) [PMID 30021884]; UBE2I (BioGRID) [PMID 14578449, 30804502]; UBE2O (BioGRID) [PMID 36273042]; UBN1 (BioGRID) [PMID 30804502]; UBN2 (BioGRID) [PMID 30804502]; UBP1 (BioGRID) [PMID 30804502]; UBQLN1 (BioGRID) [PMID 27248496].
H4C14 interacts with UBQLN2 (BioGRID) [PMID 30442662]; UBQLN4 (BioGRID) [PMID 27248496, 30804502]; UBR7 (BioGRID) [PMID 30923315, 34786730]; UBTF (BioGRID) [PMID 30804502]; UCHL5 (BioGRID) [PMID 21800051, 30804502]; UFL1 (BioGRID) [PMID 32807901]; UHRF1 (BioGRID) [PMID 30804502]; UIMC1 (BioGRID) [PMID 30804502]; ULBP3 (BIND) [PMID 15688035]; UQCRH (BioGRID) [PMID 30804502]; URB1 (BIND/BioGRID) [PMID 15345777, 30804502]; URB1-AS1 (BIND) [PMID 15345777]; USF1 (BioGRID) [PMID 30804502]; USF2 (BioGRID) [PMID 30804502]; USF3 (IntAct/BioGRID) [PMID 30021884]; USP14 (BioGRID) [PMID 30425250]; USP15 (BioGRID) [PMID 31952546]; USP16 (BioGRID) [PMID 21090589]; USP18 (BioGRID) [PMID 29285303]; USP3 (BioGRID) [PMID 30804502]; USP36 (BioGRID) [PMID 30804502]; USP39 (BioGRID) [PMID 30804502]; USP42 (BioGRID) [PMID 30804502]; USP48 (BioGRID) [PMID 27248496, 33903120]; USP7 (BioGRID) [PMID 27248496, 30804502].
H4C14 interacts with UTP15 (IntAct/BioGRID) [PMID 30021884]; UTP18 (BioGRID) [PMID 30804502]; UTP20 (BioGRID) [PMID 30804502]; UTP4 (BioGRID) [PMID 30804502]; UTRN (BioGRID) [PMID 27248496]; VAMP5 (BioGRID) [PMID 30804502]; VAPA (BioGRID) [PMID 30804502, 35271311]; VAPB (BioGRID) [PMID 30804502]; VARS1 (BioGRID) [PMID 27248496]; VCAM1 (IntAct/BioGRID) [PMID 19738201, 22623428]; VCP (BioGRID) [PMID 35562734]; VCPIP1 (BioGRID) [PMID 30804502]; VEZF1 (BioGRID) [PMID 30804502]; VHL (BIND/BioGRID) [PMID 15688037, 22234250, 30804502]; VIM (BioGRID) [PMID 27248496, 30804502]; VIRMA (BioGRID) [PMID 29507755]; VKORC1 (BioGRID) [PMID 30804502]; VPS72 (IntAct/BioGRID) [PMID 24463511, 30804502]; VRK1 (BioGRID) [PMID 28927264]; VRK2 (BioGRID) [PMID 30804502]; VRK3 (BioGRID) [PMID 28927264, 30804502]; VWF (IntAct/BioGRID) [PMID 30021884]; WAC (BioGRID) [PMID 30804502]; WBP2 (BioGRID) [PMID 27578003]; WDR18 (BioGRID) [PMID 30804502].
H4C14 interacts with WDR19 (BIND) [PMID 15616580]; WDR3 (BioGRID) [PMID 30804502]; WDR33 (BioGRID) [PMID 30804502]; WDR36 (BioGRID) [PMID 30804502]; WDR4 (IntAct/DIP/BioGRID) [PMID 26751069]; WDR43 (BioGRID) [PMID 30804502]; WDR5 (BioGRID) [PMID 24360965, 30804502, 33022573]; WDR75 (BioGRID) [PMID 30804502]; WDR76 (BioGRID) [PMID 27248496, 30804502, 31353912]; WDR77 (IntAct/DIP) [PMID 20951943, 23071334, 26912361]; WDR82 (BioGRID) [PMID 27248496, 30804502]; WDR89 (BioGRID) [PMID 30804502]; WIZ (BioGRID) [PMID 27248496, 30804502, 33961781]; WNK1 (BIND) [PMID 15616580]; WRN (BioGRID) [PMID 30804502]; WRNIP1 (BIND) [PMID 15688035]; WTAP (IntAct/BioGRID) [PMID 29507755, 30804502]; WWP1 (BioGRID) [PMID 35264565]; WWP2 (BioGRID) [PMID 25071155, 31048545]; WWTR1 (BioGRID) [PMID 30804502]; XAB2 (BioGRID) [PMID 30804502]; XPC (IntAct/BioGRID) [PMID 27248496, 28514442, 30804502, 33961781]; XPO1 (BioGRID) [PMID 27248496]; XPO7 (BioGRID) [PMID 22863883]; XRCC1 (BioGRID) [PMID 30804502].
H4C14 interacts with XRCC4 (BioGRID) [PMID 35831314]; XRCC5 (IntAct/BioGRID) [PMID 24463511, 27248496, 30804502]; XRCC6 (IntAct/BioGRID) [PMID 24463511, 27248496, 30804502]; XRN2 (BioGRID) [PMID 30804502]; YAF2 (BioGRID) [PMID 30804502]; YAP1 (BioGRID) [PMID 27684187, 30804502, 31501420]; YARS1 (BioGRID) [PMID 27248496]; YBX1 (BioGRID) [PMID 27248496]; YBX3 (BioGRID) [PMID 35831314]; YEATS2 (BioGRID) [PMID 30804502]; YEATS4 (BioGRID) [PMID 30804502]; YIPF5 (BioGRID) [PMID 30804502]; YLPM1 (BioGRID) [PMID 30804502]; YTHDC1 (BioGRID) [PMID 30804502]; YWHAB (BioGRID) [PMID 27248496]; YWHAE (BioGRID) [PMID 19766566, 20462248]; YWHAG (IntAct) [PMID 32814053]; YWHAQ (BioGRID) [PMID 15161933, 20618440, 27248496]; YWHAZ (IntAct/BioGRID) [PMID 15161933, 19766566, 20618440, 27248496]; YY1 (IntAct/BioGRID) [PMID 30021884, 30804502]; ZBED4 (BioGRID) [PMID 30804502]; ZBTB14 (BioGRID) [PMID 30804502]; ZBTB17 (BioGRID) [PMID 30804502]; ZBTB20 (BioGRID) [PMID 30804502]; ZBTB39 (BioGRID) [PMID 30804502].
H4C14 interacts with ZBTB44 (BioGRID) [PMID 30804502]; ZBTB7A (BioGRID) [PMID 30804502]; ZBTB7B (BioGRID) [PMID 30804502]; ZC3H11A (BioGRID) [PMID 30804502]; ZC3H13 (BioGRID) [PMID 30804502]; ZC3H14 (BioGRID) [PMID 30804502]; ZC3H18 (IntAct/BioGRID) [PMID 29298432, 30804502]; ZC3H8 (BioGRID) [PMID 30804502]; ZC3HAV1 (BioGRID) [PMID 30804502]; ZCCHC7 (BioGRID) [PMID 30804502]; ZCCHC8 (BioGRID) [PMID 30804502]; ZFAT (BIND) [PMID 15765097]; ZFC3H1 (BioGRID) [PMID 30804502]; ZFP64 (BioGRID) [PMID 30804502]; ZFR (BioGRID) [PMID 27248496, 30804502]; ZFX (BioGRID) [PMID 30804502]; ZIC5 (BioGRID) [PMID 30804502]; ZKSCAN8 (BioGRID) [PMID 30804502]; ZMYM2 (BioGRID) [PMID 27248496, 30804502]; ZMYM3 (BioGRID) [PMID 27248496, 30804502]; ZMYM4 (BioGRID) [PMID 30804502]; ZMYND11 (BioGRID) [PMID 25593309, 35705031]; ZMYND8 (BioGRID) [PMID 25593309, 26655721, 27248496, 30804502, 31753913]; ZNF106 (BioGRID) [PMID 30804502]; ZNF146 (BioGRID) [PMID 30804502].
H4C14 interacts with ZNF148 (BioGRID) [PMID 30804502]; ZNF205 (BioGRID) [PMID 30804502]; ZNF219 (BioGRID) [PMID 30804502]; ZNF221 (BioGRID) [PMID 30804502]; ZNF276 (BioGRID) [PMID 30804502]; ZNF281 (BioGRID) [PMID 30804502]; ZNF318 (BioGRID) [PMID 30804502]; ZNF319 (BioGRID) [PMID 30804502]; ZNF326 (BioGRID) [PMID 30804502]; ZNF330 (BioGRID) [PMID 34079125]; ZNF395 (BioGRID) [PMID 30804502]; ZNF48 (BioGRID) [PMID 30804502]; ZNF512B (BioGRID) [PMID 30804502, 33961781]; ZNF598 (BioGRID) [PMID 28685749]; ZNF609 (BioGRID) [PMID 30804502]; ZNF629 (BioGRID) [PMID 30804502]; ZNF638 (BioGRID) [PMID 30804502]; ZNF644 (BioGRID) [PMID 30804502]; ZNF668 (BioGRID) [PMID 30804502]; ZNF687 (BioGRID) [PMID 30804502]; ZNF727 (BioGRID) [PMID 29104064]; ZNF740 (BioGRID) [PMID 30804502]; ZNF768 (BioGRID) [PMID 30804502]; ZNF845 (BioGRID) [PMID 30804502]; ZNHIT1 (BioGRID) [PMID 30804502].
H4C14 interacts with ZRANB1 (BioGRID) [PMID 35944360]; ZSCAN21 (BioGRID) [PMID 30804502]; ZSCAN29 (BioGRID) [PMID 30804502]; ZSCAN30 (BioGRID) [PMID 30804502]; ZSCAN5A (BioGRID) [PMID 30804502]; ZYX (BioGRID) [PMID 22863883]; ZZZ3 (BioGRID) [PMID 30804502].
H4C14 is affected by double-stranded DNA (IntAct) [PMID 14681455, 20498094, 21812398, 24311584, 26694698]; double-stranded DNA fragment (IntAct) [PMID 14681455, 18097444, 23324462].
H4C14 is in a complex with ASF1A (CORUM) [PMID 14718166, 22407294]; ASF1B (CORUM) [PMID 14718166]; CALM1 (CORUM) [PMID 16522924]; CALM2 (CORUM) [PMID 16522924]; CALM3 (CORUM) [PMID 16522924]; CALR (CORUM) [PMID 16522924]; CDAN1 (CORUM) [PMID 22407294]; CENPA (IntAct/CORUM) [PMID 14681455, 18097444, 21478274, 23324462, 27499292]; CENPB (CORUM) [PMID 27499292]; CENPC (CORUM) [PMID 27499292]; CENPH (CORUM) [PMID 27499292]; CENPI (CORUM) [PMID 27499292]; CENPL (CORUM) [PMID 27499292]; CENPN (CORUM) [PMID 27499292]; CENPT (CORUM) [PMID 27499292]; CHAF1A (CORUM) [PMID 14718166]; CHAF1B (CORUM) [PMID 14718166]; CREBBP (CORUM) [PMID 15607978]; DNTT (CORUM) [PMID 12786946]; DNTTIP2 (CORUM) [PMID 12786946]; EIF3L (CORUM) [PMID 16522924]; H2AC1 (CORUM) [PMID 27499292]; H2AC20 (CORUM) [PMID 12786946]; H2AC4 (IntAct) [PMID 14681455, 18097444, 20498094, 21812398, 23324462, 26694698]; H2AC8 (IntAct) [PMID 14681455, 18097444, 20498094, 21812398, 23324462, 26694698].
H4C14 is in a complex with H2AX (CORUM) [PMID 16522924]; H2AZ1 (IntAct) [PMID 14681455, 24311584]; H2AZ2 (IntAct) [PMID 14681455, 24311584]; H2BC11 (IntAct) [PMID 14681455, 18097444, 20498094, 21812398, 23324462, 24311584 and 1 more]; H2BC14 (CORUM) [PMID 16522924]; H2BC21 (CORUM) [PMID 12786946]; H2BC26 (CORUM) [PMID 16522924]; H2BC3 (CORUM) [PMID 16522924, 27499292]; H3-3A (CORUM) [PMID 14718166]; H3-3B (CORUM) [PMID 14718166]; H3-4 (IntAct) [PMID 14681455, 20498094]; H3C1 (IntAct/CORUM) [PMID 12786946, 14681455, 14718166, 15607978, 21812398, 22407294 and 2 more]; H3C10 (IntAct/CORUM) [PMID 12786946, 14681455, 14718166, 15607978, 21812398, 22407294 and 2 more]; H3C11 (IntAct/CORUM) [PMID 12786946, 14681455, 14718166, 15607978, 21812398, 22407294 and 2 more]; H3C12 (IntAct/CORUM) [PMID 12786946, 14681455, 14718166, 15607978, 21812398, 22407294 and 2 more]; H3C13 (IntAct) [PMID 14681455, 26694698]; H3C14 (IntAct) [PMID 14681455, 26694698]; H3C15 (IntAct) [PMID 14681455, 26694698]; H3C2 (IntAct/CORUM) [PMID 12786946, 14681455, 14718166, 15607978, 21812398, 22407294 and 2 more]; H3C3 (IntAct/CORUM) [PMID 12786946, 14681455, 14718166, 15607978, 21812398, 22407294 and 2 more]; H3C4 (IntAct/CORUM) [PMID 12786946, 14681455, 14718166, 15607978, 21812398, 22407294 and 2 more]; H3C6 (IntAct/CORUM) [PMID 12786946, 14681455, 14718166, 15607978, 21812398, 22407294 and 2 more]; H3C7 (IntAct/CORUM) [PMID 12786946, 14681455, 14718166, 15607978, 21812398, 22407294 and 2 more]; H3C8 (IntAct/CORUM) [PMID 12786946, 14681455, 14718166, 15607978, 21812398, 22407294 and 2 more]; HAT1 (CORUM) [PMID 14718166].
H4C14 is in a complex with HES1 (CORUM) [PMID 15607978]; HIRA (CORUM) [PMID 14718166]; HJURP (CORUM) [PMID 21478274, 27499292]; HNRNPR (CORUM) [PMID 16522924]; HSPA5 (CORUM) [PMID 16522924]; IPO4 (CORUM) [PMID 14718166, 22407294]; KAT2B (CORUM) [PMID 15607978]; MCM2 (CORUM) [PMID 26186914]; NASP (CORUM) [PMID 14718166]; NONO (CORUM) [PMID 15607978]; NPM1 (CORUM) [PMID 16522924]; PABPC1 (CORUM) [PMID 16522924]; PARP1 (CORUM) [PMID 15607978]; POLR2A (CORUM) [PMID 15607978]; PTCD3 (CORUM) [PMID 16522924]; RBBP4 (CORUM) [PMID 14718166]; RSF1 (CORUM) [PMID 27499292]; SRC (CORUM) [PMID 15607978]; SRSF1 (CORUM) [PMID 26186914]; SSB (CORUM) [PMID 16522924]; SSRP1 (CORUM) [PMID 16522924, 27499292]; SUPT16H (CORUM) [PMID 16522924, 27499292]; YBX3 (CORUM) [PMID 16522924].